Set: PMC9842679-41421 2022 490 MOESM6 ESM.xlsx-Neuronal Down-Gene
Species: Homo sapiens
Database: Enrichr library Rummagene signatures
Study: PMC9842679
Set type: gene sets mined from supplementary tables of open-access papers
Resource: https://rummagene.com/

Labelled down (41):
ANKRD33B, ANLN, APCDD1, AQP7, AQP7B, AQP7P3, BCR, CASTOR2, CASTOR3P, ELN, F13A1, FGF12, FHL2, FKBP5, HIF3A, LDB3, MLIP, MYBPC3, MYH6, MYOM1, OGFRL1, PARVB, PERM1, PIK3R5, PRKX,
PRKY, RBM20, SAMHD1, SCML4, SLC39A11, SLC8A1, SYTL4, TACC1, TBX20, TLN2, TLR2, TMEM51, TNNT2, USP53, ZBTB16, ZNF652
